# idiopathic pulmonary fibrosis

Organism: Homo sapiens
Source: Harmonizome dataset GAD Gene-Disease Associations
Set type: disease
Association: gene-disease associations curated from genetic association studies
Measurement: genetic association by data aggregation from genome-wide association and other genetic association studies

Chronic and progressive fibrosis of the lung parenchyma of unknown cause. (Experimental Factor Ontology, EFO_0000768)

Genes (16):
VEGFA, MICA, CXCL5, AGT, FCGR3B, IL6, TNF, CXCL10, FCGR2A, CR1, TERT, PTGS2, LTA, TGFB1, MMP1, TNFRSF1B
